Gene list: GOBP_RESPONSE_TO_NUTRIENT_LEVELS
Species: Mus musculus
Database: MSigDB 2026.2.Mm, GO biological process
Description: response to nutrient levels
Exact source: GO:0031667

Members (613):
Mdm2, Nfe2l2, Gabarap, Trp53, Pick1, Mettl14, Gba1, Ubr5, Stc2, Etnppl, Map1b, Mkks, Apaf1, Htr4, Pld1, Ccnd1, Trpv4, Nfkbiz, Rictor, Gdf3, Albfm1, Cyp1a1, Mbd2, Prl3d1, Rnase4,
Atg5, Prl7c1, 4933438K21Rik, Plin2, Cntnap2, Dgat2, Ube3a, Adrb3, Prkcg, Otub1, Pex2, Ube2d1, Pemt, Cul1, Gcgr, Lrp11, Prl7b1, Srebf2, Foxk1, Adsl, Kdm6a, Prss2, Mios, Ywhaz, Oxct1,
Gsta4, Fas, Gip, Pak1, Wipi2, Ncoa3, Mat2a, Wdr45b, Bmp8b, Nmur2, Hspa5, Hal, Prl3b1, Samtor, Mybbp1a, Acat1, Agl, Prlh, Gh, Tbl2, Yme1l1, Bbs4, Prkd1, Lamtor5, Bcl10,
Wnt9b, Pmaip1, Mfsd8, Gcg, Rragd, Glul, Tsc1, Impact, Kank2, Stambpl1, Inhbb, H6pd, Prkch, Igfbp2, Or4m1, Gatm, Rasal2, Crebbp, Scap, Lep, Prl7a1, Slc5a1, Mlst8, Cdkn1a, Tnrc6a,
Srf, Kics2, Prl4a1, Pak3, Rragc, Inhba, Amelx, Cul3, Zdhhc3, Depdc5, Sfrp1, Ppard, Alb, Bnip1, Pcsk9, Vdr, Ehmt2, Eif2ak3, Adrb2, Zc3h12a, Sec13, Adipor2, Ryr2, Scd4, Trim32,
Srd5a2, Comt, Cdon, Becn1, Map1lc3b, Mafb, Srebf1, Serpina7, Ep300, Eef2, Larp1, Bbs2, Fbp1, Hmox2, Lamp2, Cbs, Yars1, Sirt5, Sesn1, Gata4, Bcas3, Slc16a1, Star, Prkaa1, Hnrnpl,
Sfrp2, Acacb, Lipa, Map3k5, Folr1, Acvr2a, Tbc1d7, Seh1l, Fam107a, Ogt, Trim25, Apol6, Por, Ghrh, Cckar, Snai2, Csnk1a1, Nppb, Tfam, Foxk2, Cst3, Krt20, Gm15222, Lrp6, Ntrk1,
Lamtor1, Hspa8, Nenf, Bglap2, Sgip1, Tbl1xr1, Insr, Ulk2, Hsd11b2, Ass1, Myod1, Higd1a, Med1, Mapk8, Wnk4, Micu1, Chsy1, Nucb2, Mc4r, Mbd3, Slco2b1, Epo, Pcsk1n, Hfe, Alkal1,
Slc2a1, Adrb1, Gfral, Nqo1, Gck, Gprin3, Enpp1, Rheb, Afm, Ncoa1, Pdk2, Chrnb4, Gm16364, Clic5, Tulp3, Prl2c2, Gdap1, Mapt, Sirt6, Tfeb, Becn2, Oprm1, Snw1, Prkab1, Atf3,
Srsf2, Slc25a25, Spp1, Plec, Bax, C1qtnf4, Prl8a6, Cad, Ppara, Ppargc1a, Pak4, Cbl, Slc39a4, Zfyve1, Prl, Gas6, Ulk1, Aacs, Jmjd8, Slc38a2, Pth, Fnip1, Lamtor4, Ntsr1, Prl3c1,
Sstr1, Tbxa2r, Stc1, Pck1, Bche, Prkaca, Fasn, Rrp8, Ucn, Atf4, Eif4ebp1, Rnf152, Slc6a4, Ddit3, Prl6a1, Cyba, Slc39a5, Atf2, Wipi1, Hsp90aa1, Klf10, Eif2ak4, Pdx1, Slc34a1, Axin1,
Kptn, Angptl4, Gpr45, Cps1, Ywhag, Flcn, Ifi207, Col1a1, Pdia3, Lct, Suv39h1, Mpo, Wnt11, Lta, Cyp24a1, Rps25, Btrc, Gpr39, Bglap3, Sox2, Pdk4, Gdf15, Pomc, Gsta1, Gabarapl1,
Foxo3, Lcn2, Slc2a2, Itga2, Oxt, Sod2, Prmt1, Prox1, Pnpla3, Fcor, Mapk1, Nupr2, Prkab2, Otc, Rara, Lipg, Gpr180, Pak6, Alkal2, Cd68, Cyp27b1, Prl2c3, Cpeb4, Stk24, Wdr59,
Cdkn2b, Cat, Psenen, Stk11, Tpcn2, Kynu, Usp4, Capn10, Ttc5, Upp1, Jmy, Pak2, Foxo1, Oma1, Gpr82, Hlcs, Galp, Akt1, Agrp, Prl7d1, Nlk, Ccl2, Chrna7, Cntn2, Kcnj11,
Asl, mt-Cytb, Slc7a5, Dnmt3a, Alad, Sis, Atxn3, Sorl1, Reg1, Psph, Prkag1, Mapk3, Prl2c1, Xbp1, Elapor1, Src, Mapkap1, Gcn1, Tbc1d5, Pyy, Abcc8, Gclm, F7, Srms, Plin3,
Lars1, Gstp1, Zeb2, Sirt2, Guca2b, Dele1, Castor1, Kcnb1, Scnn1b, Sar1b, Chek2, Rps6kb1, Gpx1, Dpyd, Atn1, Acvr1c, Nprl2, Abcg5, Trim24, Gas2l1, Cadps2, Gclc, F5, Cox4i1, Aldh1a2,
Nod2, Nuak2, Akt1s1, Chka, Mlycd, Kat5, Cd3e, Prl2c5, Pter, Ahcy, Mfsd2a, Rbx1, Npy, Gm11967, Fbxo22, Ucp1, Ascl1, Slc38a3, Fes, Dsc2, Ppm1d, Sod1, Cybb, Ambra1, Maf,
Mtmr3, Rbp1, Rxra, Prl2a1, Penk, Ulk3, Ghsr, Cyp26b1, Tgfb1, Rptor, Smdt1, Rnf167, Adcy3, Nppc, Cdkn2d, Arsb, Sirt1, Ucn2, Ada, Postn, 4921509C19Rik, Deptor, Nmt1, Mn1, Tcf7l2,
Alas1, Fos, Rraga, Tbk1, Atg7, Bmpr2, Nr1h4, Bhlha15, Acbd7, G6pc1, Lamtor3, Nprl3, Itfg2, Tspo, Prkag3, Npff, Pik3c2a, Prr5, Chac1, Wdr45, Pik3c3, Mthfr, Rmi1, Hmgcs2, Fabp1,
Lrat, Stk39, Suox, Ucp2, Sctr, Jun, Cck, Gc, Pak5, Appl2, Usp7, Hspa9, Zfp36, Pck2, Tyr, Pik3r4, Stk26, Trpv1, Eif4g1, Col6a1, Ripor1, Slc6a19, Foxo4, Mtor, Zfp354a,
Apoe, Gast, Rragb, Blvra, Aldoa, Prkag2, Lpl, Tfrc, Bglap, Phex, Klhl22, Vps41, Hcrt, Tnfrsf11a, Rarres2, Bmp7, Casr, Htr2c, Tmigd1, Dpys, Clec16a, Wrn, Acaa1a, Sesn3, Ghr,
Foxa3, Mup1, Arsa, Spx, Tmem135, Cfh, Prl8a9, Sar1a, Mfsd5, Bnip3, Sesn2, Bcl2, Fabp2, Pim1, Mapk14, Asns, Kl, Atg14, Bckdhb, Wdr24, Alpl, Gria1, Ctsl, Eif2ak1, Eif2ak2,
Szt2, Syk, Afp, Ghrl, Prkaa2, Myh13, Prl2b1, Lamtor2, Chrna3, Gstt1, Serpinc1, Cpt1a, Parp2, Prl7a2, Fads1, Prl8a8, Prl5a1, Meak7, Sct, Mfsd11, Pparg, Dram1, Arv1, Wnt2b, Pik3c2b,
Ucp3, Lrrk2, Wnt4, Cubn, Gm15551, Slc27a4, Scd1, Folr2, Ucn3, Otud3, Gabarapl2, Rxrb, Hrk, Ptpn1, Abca1, Slc22a4, Slc22a3, Mcu, Acadm, Sh3glb1, Trpa1, Eif2b1, Eif2a, Gpr155, Vgf,
Prl3d2, Cartpt, Hnrnpa1, Tsc2, Atg4b, Ldlr, Dnajc15, Prkacb, Atm, Tmem126b, Map1lc3a, Ube2w, Eif2s1
